GO term: regulation of proteasomal ubiquitin-dependent protein catabolic process
Species: Danio rerio
Database: Gene Ontology annotations
Description: Any process that modulates the frequency, rate or extent of the breakdown of a protein or peptide by hydrolysis of its peptide bonds, initiated by the covalent attachment of ubiquitin, and mediated by the proteasome.
Identifier: GO:0032434
Parent terms: is a regulation of proteasomal protein catabolic process; is a regulation of ubiquitin-dependent protein catabolic process
Regulates: regulates proteasome-mediated ubiquitin-dependent protein catabolic process
Child terms with annotated genes: negative regulation of proteasomal ubiquitin-dependent protein catabolic process (4); positive regulation of proteasomal ubiquitin-dependent protein catabolic process (15); regulation of anaphase-promoting complex-dependent catabolic process (2)
Aspect: biological process
Evidence codes: IBA biological aspect of ancestor; IEA electronic annotation; IMP mutant phenotype

Genes annotated directly (3):
- glmnb (glomulin, FKBP associated protein b): involved in, IBA
- dda1 (DET1 and DDB1 associated 1): involved in, IEA
- vcp (valosin containing protein): acts upstream of or within, IMP PMID:30010465

Further genes annotated to more specific terms (18):
gsk3bb, axin2, socs5b, bag6l, gsk3ba, cdc20, n4bp1, trib1, csnk1db, klhl40b, ubxn1, klhl40a, csnk1da, axin1, hsp90ab1, pabir2, sirt2, fzr1b
